GO term: dolichol-linked oligosaccharide biosynthetic process
Species: Nakaseomyces glabratus CBS 138
Database: Gene Ontology annotations
Description: The chemical reactions and pathways resulting in the formation of dolichol-linked oligosaccharide, usually by a stepwise addition of glycosyl chains to endoplasmic reticulum membrane-bound dolichol-P.
Identifier: GO:0006488
Synonyms: dolichol-linked oligosaccharide anabolism; dolichol-linked oligosaccharide biosynthesis; dolichol-linked oligosaccharide formation; dolichol-linked oligosaccharide synthesis; N-linked glycan precursor biosynthesis; N-linked glycan precursor biosynthetic process
Parent terms: is a carbohydrate derivative biosynthetic process; part of protein N-linked glycosylation
Aspect: biological process
Evidence codes: IEA electronic annotation

Genes annotated directly: acts upstream of or within, IEA (9):
- CAGL0J04378g
- ALG6 (dolichyl-P-Glc:Man(9)GlcNAc(2)-PP-dolichol alpha-1,3-glucosyltransferase)
- ALG5 (dolichyl-phosphate beta-glucosyltransferase)
- CAGL0A04587g
- CAGL0C01727g
- OCH1 (initiation-specific alpha-1,6-mannosyltransferase)
- CAGL0D01122g
- CAGL0E04180g
- CAGL0L06556g
